Drosophila equinoxialis: curated Gene Ontology annotations
Source: UniProt-GOA
Evidence codes: ISS sequence or structural similarity

alcohol dehydrogenase (NAD+) activity (molecular function, GO:0004022)
- Adh (Alcohol dehydrogenase): enables, ISS

alcohol catabolic process (biological process, GO:0046164)
- Adh: involved in, ISS
